# regulation of microtubule polymerization

Organism: Bos taurus
Source: Gene Ontology annotations
Aspect: biological process
Evidence codes: IEA electronic annotation

Any process that modulates the frequency, rate or extent of microtubule polymerization.

Genes annotated directly: involved in, IEA (7):
CAMSAP2, CAMSAP1, ARL2, GBA2, KIF21A, MAPRE3, ABL1

Further genes annotated to more specific terms (19):
AKAP9 ANKRD53 CDH5 CDK5R1 CKAP5 CLIP3 DRG1 EML2 GIT1 HSPA1A INPP5J MAPRE1 NAV3 PAK1 SLAIN2 SNCA TBCD TOGARAM1 TUBB4A

Identifier: GO:0031113
Parent terms: is a regulation of microtubule polymerization or depolymerization; is a regulation of protein polymerization; is a regulation of supramolecular fiber organization
Regulates: regulates microtubule polymerization
Child terms with annotated genes: regulation of microtubule nucleation (5); negative regulation of microtubule polymerization (8); positive regulation of microtubule polymerization (12)
